Organism: Macaca mulatta
Source: Gene Ontology annotations
Aspect: biological process
Evidence codes: IEA electronic annotation

Genes annotated directly (1):
- KARS1: involved in, IEA

GO term: lysyl-tRNA aminoacylation
The process of coupling lysine to lysyl-tRNA, catalyzed by lysyl-tRNA synthetase. The lysyl-tRNA synthetase is a class-II synthetase. The activated amino acid is transferred to the 3'-OH group of a lysine-accetping tRNA.
Identifier: GO:0006430
Parent terms: is a tRNA aminoacylation for protein translation
